Organism: Drosophila melanogaster
Source: FlyBase gene groups

Glycerophosphocholine phosphodiesterases (GPPD) (5):
- CG11619 (uncharacterized protein)
- CG18135 (uncharacterized protein)
- CG2818 (uncharacterized protein)
- CG3942 (uncharacterized protein)
- CG9394 (uncharacterized protein)

Phospholipases c (PLC) (5):
- CG17192 (uncharacterized protein)
- CG3376 (uncharacterized protein)
- norpA (no receptor potential A)
- Plc21C (Phospholipase C at 21C)
- sl (small wing)

Sphingomyelinases (SMASE) (4):
CG15533, CG15534, nSMase, CG3376

Unclassified phosphoric diester hydrolases (PDH-U) (12):
- CG6962 (uncharacterized protein)
- Pld (Phospholipase D)
- Fic (Fic domain-containing protein)
- Rrp1 (Recombination repair protein 1)
- CG14883 (uncharacterized protein)
- zuc (zucchini)
- CG32052 (uncharacterized protein)
- PGAP5 (Post-GPI attachment to proteins 5)
- gkt (glaikit)
- PLCXD (Phosphatidylinositol-specific phospholipase C X domain containing)
- CG10747 (uncharacterized protein)
- CG5895 (uncharacterized protein)

Cyclic-nucleotide phosphodiesterases (CNPD) (8):
- dnc (dunce)
- Pde8 (Phosphodiesterase 8)
- pn (prune)
- Pde9 (Phosphodiesterase 9)
- Pde6 (Phosphodiesterase 6)
- Pde1c (Phosphodiesterase 1c)
- CG16717 (uncharacterized protein)
- Pde11 (Phosphodiesterase 11)

Gene group: Phosphoric diester hydrolases (PDH)
Identifier: FBgg0001391
Parent terms: subgroup of Ester bond hydrolases (EBH)
Child terms with annotated genes: Glycerophosphocholine phosphodiesterases (GPPD) (5); Phospholipases c (PLC) (5); Sphingomyelinases (SMASE) (4); Unclassified phosphoric diester hydrolases (PDH-U) (12); Cyclic-nucleotide phosphodiesterases (CNPD) (8)
